Nicolaides Baraitser syndrome
Homo sapiens, Enrichr library Rare Diseases AutoRIF Gene Lists

Set type: genes associated with a disease
Resource: https://amp.pharm.mssm.edu/geneshot/

Genes (20):
- TBC1D24 (TBC1 domain family member 24)
- SMARCA1 (SNF2 related chromatin remodeling ATPase 1)
- SMARCE1 (SWI/SNF related BAF chromatin remodeling complex subunit E1)
- SMARCB1 (SWI/SNF related BAF chromatin remodeling complex subunit B1)
- KRIT1 (KRIT1 ankyrin repeat containing)
- MARCO (macrophage receptor with collagenous structure)
- SOX11 (SRY-box transcription factor 11)
- ACTL6A (actin like 6A)
- BANF1 (barrier to autointegration nuclear assembly factor 1)
- SHANK3 (SH3 and multiple ankyrin repeat domains 3)
- TRIO (trio Rho guanine nucleotide exchange factor)
- STAT3 (signal transducer and activator of transcription 3)
- SMARCA4 (SWI/SNF related BAF chromatin remodeling complex subunit ATPase 4)
- PHF6 (PHD finger protein 6)
- SMARCA2 (SWI/SNF related BAF chromatin remodeling complex subunit ATPase 2)
- ARID1B (AT-rich interaction domain 1B)
- GRIN2A (glutamate ionotropic receptor NMDA type subunit 2A)
- ARID2 (AT-rich interaction domain 2)
- ADNP (activity dependent neuroprotector homeobox)
- ARID1A (AT-rich interaction domain 1A)
